Organism: Macaca mulatta
Source: Gene Ontology annotations
Aspect: molecular function
Evidence codes: IEA electronic annotation

Genes annotated directly (3):
- KLRD1 (killer cell lectin like receptor D1): enables, IEA
- PPP2R1A (protein phosphatase 2 scaffold subunit Aalpha): enables, IEA
- LCK (LCK proto-oncogene, Src family tyrosine kinase): enables, IEA

GO term: protein antigen binding
Binding to a protein antigen.
Identifier: GO:1990405
Parent terms: is a antigen binding; is a protein binding
